Organism: Homo sapiens
Source: Harmonizome dataset CM4AI U2OS Cell Map Protein Localization Assemblies
Set type: biological term
Association: protein-biological term associations from integrated AP-MS interactions and IF imaging
Measurement: association by data aggregation

Genes (8):
- STX6 (syntaxin 6)
- STX7 (syntaxin 7)
- VTI1B (vesicle transport through interaction with t-SNAREs 1B)
- STX8 (syntaxin 8)
- VAMP4 (vesicle associated membrane protein 4)
- STX16 (syntaxin 16)
- STX12 (syntaxin 12)
- GOSR2 (golgi SNAP receptor complex member 2)

Gene set: SNARE complex
A protein complex involved in membrane fusion; a stable ternary complex consisting of a four-helix bundle, usually formed from one R-SNARE and three Q-SNAREs with an ionic layer sandwiched between hydrophobic layers. One well-characterized example is the neuronal SNARE complex formed of synaptobrevin 2, syntaxin 1a, and SNAP-25. (Gene Ontology, GO_0031201)
